Gene set: abnormality of the metencephalon
Species: Homo sapiens
Database: Harmonizome dataset HPO Gene-Disease Associations
Description: An abnormality of the metencephalon. The metencephalon is the part of the hindbrain that consists of the pons and the cerebellum. (Human Phenotype Ontology, HP_0011283)
Link: http://compbio.charite.de/hpoweb/showterm?id=HP:0011283
Set type: phenotype
Association: gene-phenotype associations by mapping disease genes to disease phenotypes
Measurement: association by data aggregation

Genes (606):
TECPR2, TULP1, PGM3, USH1G, DOCK7, TERC, GSS, BSCL2, TMEM216, MT-ND1, TTR, GFAP, NDUFAF2, ASL, PDE6D, ERCC4, COA5, GRM1, COL18A1, GTF2IRD1, SPG11, CCDC22, ERF, GCH1, RNF216,
TCF4, HYCC1, CTSF, CEP164, SUMF1, SPATA7, NDUFS2, EBP, MKS1, NDUFS3, MBTPS2, SDHA, MECP2, SLC46A1, KCNJ10, RXYLT1, NDUFAF5, MFSD8, DPM2, SMAD4, MT-TE, RAB18, TGFBR1, OCLN, PHYH,
HEXB, NOP56, LARS2, CTSD, ARID1B, ATXN7, FARS2, APOB, CHRNA1, UQCRQ, STT3B, NDUFAF6, SLC9A6, BBS7, MPV17, ETHE1, PRNP, DKC1, TCTN2, CSTB, ELN, ADGRG1, COX10, SCN1A, B4GALNT1,
ATXN8, SOX10, PSAT1, AFG3L2, SOX11, DNMT1, ATXN2, MEF2C, GJA1, CLCN2, SMARCA4, PCDH15, PMP22, RUBCN, POMT2, FKTN, CLN5, COX14, COL4A1, CHD7, BAZ1B, BBS10, ATXN8OS, FGF14, KCND3,
ERCC5, SLC25A19, SPR, SDHD, FTL, L1CAM, ABHD5, ERCC1, TMEM67, KIF1A, BBS9, UBE3A, RARS2, NUBPL, SMC1A, HYLS1, PDZD7, FMR1, NSD1, POLR3B, SMARCB1, SUOX, NELFA, VPS13B, DYNC1H1,
BBS1, MT-CO1, SLC17A5, TH, WDR45, MPL, KCTD7, NPC2, ATP1A3, PRPS1, TRAPPC11, SLC6A19, DARS2, SLC19A2, TCTN3, PAX6, CHRND, NMNAT1, TERT, TMEM70, PANK2, RDH12, GAMT, PTS, TPK1,
ATP6V0A2, SLC2A1, ADA2, SKI, MT-ND6, TMEM138, PROKR2, FGFR2, CAMTA1, KRAS, TMCO1, TSEN54, HCN1, BCS1L, NME1, IMPDH1, ARL6, CDR3, ATCAY, ANO10, AP1S2, RPGRIP1, SLC19A3, SERAC1, CDKN1C,
BUB1, SPG7, SPTBN2, VAMP1, NPHP1, NKX2-1, PIEZO2, COX15, ARSA, PNP, PDE8B, SUCLG1, SCN8A, CLN8, XPA, PRICKLE2, MT-TH, PRICKLE1, L2HGDH, SEMA3E, SCARF2, MYO7A, LETM1, ERCC2, SLC20A2,
PIGA, MYH3, DOCK6, DYNC2H1, NEK1, CDKL5, FA2H, CASK, KCNJ13, RNASET2, SFXN4, HRAS, ZSWIM6, MT-TL1, PAX2, PGK1, TTPA, BEAN1, JAM3, GJB1, TACO1, EEF2, WWOX, PPP2R2B, SPART,
ZNF592, POMGNT1, BTD, CPS1, HARS1, ERCC6, ANOS1, NDUFAF4, ELOVL4, NDE1, ITPR1, CRPPA, LARGE1, TFAP2A, GJB6, NDUFA1, GMPPB, ALG3, WNT1, ASNS, NSD2, FLVCR2, HARS2, AP4M1, ATR,
TUBB, NDUFAF1, ATP8A2, ATXN3, LEMD3, POMT1, SCARB2, ELOVL5, PIK3R5, PSAP, STT3A, TUBB4A, B9D1, NDUFV1, DHCR7, MMADHC, ATPAF2, CEP57, PHGDH, DBT, PAFAH1B1, SLC25A1, MKKS, MT-TK, ITM2B,
PLA2G6, PCNA, SETX, TWNK, TCTN1, HMGA2, OFD1, H19, DCX, CYP27A1, B3GALNT2, SLC39A4, OTC, PET100, SACS, NPHP3, ASS1, NDUFS1, KCNQ1OT1, LAMB1, PMM2, PIGT, FOXC1, AP4E1, TTC8,
GPC4, MTFMT, LRPPRC, WDPCP, PEX6, VHL, MT-TF, OTX2, GRN, NEU1, SRD5A3, SPTAN1, BBS5, SYT14, AMACR, ABHD12, GTF2I, MYO5A, NFIX, LYST, CYP7B1, PIK3CA, TTC19, NDUFA10, DPM1,
POR, BCAP31, CP, MCOLN1, TPP1, PRKCG, C19orf12, PLP1, SLC52A3, ADSL, GBA2, MAN2B1, COQ2, RPGRIP1L, TINF2, FOXRED1, TRIM32, ALMS1, HESX1, GPI, EVC, B3GNT1, NDUFB9, HTRA1, RNU4ATAC,
FGFR3, COG5, MVK, SURF1, RAPSN, TSEN2, ALX4, BCKDHB, UROC1, GPC3, GJB2, B9D2, CTDP1, ADGRV1, AHDC1, ATXN10, IFT140, PEX16, ZNF423, RNF168, CEP290, NDUFS6, LIMK1, PIGN, B4GALT1,
ABCC8, GPSM2, RFC2, NDUFA11, ACO2, AHI1, VLDLR, FBN1, POLR3A, TTBK2, COQ9, BUB3, CA8, PNKP, MT-ND5, PDYN, RNASEH2A, VRK1, ATN1, ZNF335, PRF1, SPG21, BUB1B, PPT1, CRX,
CAV1, ATXN1, RAB3GAP1, DLAT, EXOSC3, MBD5, TGFBR2, PTEN, CACNB4, FLNA, FTO, WDR81, TBP, MGME1, ASXL1, ACY1, PDHX, ABCB7, SLC1A3, MTRFR, ASPNAT, RAD50, NDUFB3, NRAS, USH1C,
HSD17B4, VPS53, MARS2, WFS1, RTEL1, PRRX1, SIL1, ALG6, COG4, COX6B1, NDUFS7, OPA1, HEPACAM, FKRP, LRAT, UCHL1, SMC3, GLB1, MT-TQ, ERCC3, MT-TW, CSPP1, CLIP2, PNPLA6, POMK,
ARL13B, RPS6KA3, SC5D, FBXL4, RD3, KCNC3, LZTFL1, RAB27A, MTTP, GUCY2D, CHRNG, WASHC5, SLC33A1, NDUFA9, LCA5, GLI3, RPIA, FUZ, HDAC6, LMNB1, NDP, SLC16A2, COX20, NDUFAF3, NDUFS8,
SMARCE1, FXN, AAAS, HHAT, KIF7, NDUFV2, MT-TS2, CPLANE1, DHFR, KIF1C, CHCHD10, SALL1, DNAJC5, RRM2B, MT-CO3, TCN2, TUBB2B, EVC2, ROGDI, NDUFA2, CACNA1A, TBC1D20, EDNRB, FASTKD2, CHMP1A,
MT-CO2, RAB3GAP2, TSFM, TDP1, CTC1, BBS12, SLC52A2, CDH23, RBBP8, TUBA1A, TBL2, SOX2, GNAQ, SIX3, PLG, DLD, MPZ, AARS2, NIPBL, IFT172, FGFR1, ATM, DOK7, ALDH5A1, TMEM231,
SDHAF1, MT-ND4, SEPSECS, FIG4, POLG2, AKT1, NAGA, ABCD1, BBS2, RBM10, SDHC, OPA3, ATP2B3, NF2, ZFYVE26, IFT27, TMEM237, TUBGCP6, OPHN1, ARID1A, LAMA1, TSEN34, ERCC8, RAD21, SDHB,
IQCB1, APTX, CLN3, SOX3, QARS, AUH, RPE65, CIB2, KLLN, BMP4, POMGNT2, COQ8A, KCNA1, STUB1, PDHA1, NDUFA12, CLPP, GDF6, HDAC8, USH2A, MT-TS1, EPG5, NDUFS4, PORCN, AIPL1,
CRB1, VARS2, TRAPPC9, WHRN, MLC1, PDP1, GOSR2, CEP41, CUL4B, TGM6, BCKDHA, CLN6, NOTCH2, PTF1A, CC2D2A, ABAT, DNAJC19, GBA1, INPP5E, NPC1, GAN, NOTCH3, MRE11, TBC1D24, COG8,
GJC2, BBS4, RBM8A, ATP1A2, VANGL1, POLG
